dorsal spinal cord development
Homo sapiens, Harmonizome dataset GO Biological Process Annotations

The process whose specific outcome is the progression of the dorsal region of the spinal cord over time, from its formation to the mature structure. The dorsal region of the mature spinal cord contains neurons that process and relay sensory input. (Gene Ontology, GO_0021516)

Link: http://amigo.geneontology.org/amigo/term/GO:0021516
Set type: biological process
Association: gene-biological process associations from curated gene annotations
Measurement: association by literature curation

Genes (7):
- DRAXIN (dorsal inhibitory axon guidance protein)
- DRGX (dorsal root ganglia homeobox)
- HOXB8 (homeobox B8)
- PBX3 (PBX homeobox 3)
- PROX1 (prospero homeobox 1)
- RFX4 (regulatory factor X4)
- UNCX (UNC homeobox)
